benign neonatal seizures
Xenopus laevis, Alliance of Genome Resources disease annotations

A neonatal period electroclinical syndrome that is characterized by tonic-clonic seizures in newborns occurring within the first seven days of life and ceasing within the first 15 weeks of life and has material basis in autosomal dominant inheritance of voltage-gated potassium channels or a chromosomal inversion.

Identifier: DOID:14264
Synonyms: benign neonatal convulsion; benign neonatal convulsions; Benign Neonatal Epilepsies; benign neonatal epilepsy; Benign Neonatal-Infantile Epilepsies; Benign Neonatal-Infantile Epilepsy
Parent terms: is a neonatal period electroclinical syndrome; is a Infant, Newborn, Diseases
Evidence codes: IEA electronic annotation

Associated genes (4):
- atp1a2.L (ATPase, Na+/K+ transporting, alpha 2 polypeptide L homeolog): implicated via orthology, IEA based on ATP1A2 (Hsa)
- atp1a2.S (ATPase, Na+/K+ transporting, alpha 2 polypeptide S homeolog): implicated via orthology, IEA based on ATP1A2 (Hsa)
- kcnq3.S (potassium voltage-gated channel subfamily Q member 3 S homeolog): implicated via orthology, IEA based on KCNQ3 (Hsa)
- kcnq3.L (potassium voltage-gated channel subfamily Q member 3 L homeolog): implicated via orthology, IEA based on KCNQ3 (Hsa)
